microRNA set: presynaptic active zone (GO:0048786)
Species: Homo sapiens
Database: miEAA, GO Annotations indirect mature

microRNAs (344):
hsa-let-7a-5p, hsa-let-7b-5p, hsa-miR-1-3p, hsa-miR-103a-3p, hsa-miR-107, hsa-miR-10a-5p, hsa-miR-10b-5p, hsa-miR-122-5p, hsa-miR-1224-3p, hsa-miR-1225-3p, hsa-miR-1247-3p, hsa-miR-1247-5p, hsa-miR-1249-5p, hsa-miR-125b-2-3p, hsa-miR-125b-5p, hsa-miR-1260a, hsa-miR-1260b, hsa-miR-1267, hsa-miR-1273h-5p, hsa-miR-1276, hsa-miR-1277-5p, hsa-miR-128-3p, hsa-miR-1286, hsa-miR-1288-5p, hsa-miR-129-5p,
hsa-miR-1304-5p, hsa-miR-1305, hsa-miR-130b-5p, hsa-miR-1343-5p, hsa-miR-136-5p, hsa-miR-142-3p, hsa-miR-142-5p, hsa-miR-143-5p, hsa-miR-1468-3p, hsa-miR-147a, hsa-miR-149-3p, hsa-miR-151a-5p, hsa-miR-151b, hsa-miR-1538, hsa-miR-155-5p, hsa-miR-15a-5p, hsa-miR-15b-5p, hsa-miR-16-5p, hsa-miR-182-5p, hsa-miR-186-5p, hsa-miR-18a-3p, hsa-miR-18a-5p, hsa-miR-18b-5p, hsa-miR-1908-5p, hsa-miR-190a-3p,
hsa-miR-1910-3p, hsa-miR-1914-5p, hsa-miR-192-5p, hsa-miR-195-5p, hsa-miR-196a-3p, hsa-miR-1976, hsa-miR-206, hsa-miR-21-5p, hsa-miR-212-5p, hsa-miR-215-5p, hsa-miR-216b-5p, hsa-miR-221-3p, hsa-miR-2355-5p, hsa-miR-2467-5p, hsa-miR-26b-5p, hsa-miR-302c-5p, hsa-miR-3065-3p, hsa-miR-30a-5p, hsa-miR-30b-3p, hsa-miR-30c-1-3p, hsa-miR-30c-2-3p, hsa-miR-30c-5p, hsa-miR-3120-3p, hsa-miR-3122, hsa-miR-3123,
hsa-miR-3126-3p, hsa-miR-3128, hsa-miR-3133, hsa-miR-3135b, hsa-miR-3141, hsa-miR-3145-3p, hsa-miR-3148, hsa-miR-3150a-3p, hsa-miR-3153, hsa-miR-3155a, hsa-miR-3155b, hsa-miR-3163, hsa-miR-3175, hsa-miR-3184-5p, hsa-miR-3185, hsa-miR-3188, hsa-miR-3197, hsa-miR-32-5p, hsa-miR-323a-3p, hsa-miR-324-3p, hsa-miR-329-3p, hsa-miR-331-3p, hsa-miR-335-3p, hsa-miR-335-5p, hsa-miR-339-5p,
hsa-miR-340-3p, hsa-miR-340-5p, hsa-miR-34a-5p, hsa-miR-34c-5p, hsa-miR-3613-3p, hsa-miR-3619-3p, hsa-miR-362-3p, hsa-miR-3622b-5p, hsa-miR-3646, hsa-miR-3652, hsa-miR-3662, hsa-miR-3667-3p, hsa-miR-367-5p, hsa-miR-3679-3p, hsa-miR-3689a-3p, hsa-miR-3689b-3p, hsa-miR-3689c, hsa-miR-369-3p, hsa-miR-3690, hsa-miR-371a-5p, hsa-miR-371b-5p, hsa-miR-372-5p, hsa-miR-373-5p, hsa-miR-374a-5p, hsa-miR-374b-5p,
hsa-miR-375-3p, hsa-miR-376a-3p, hsa-miR-376b-3p, hsa-miR-378a-3p, hsa-miR-3912-5p, hsa-miR-3913-5p, hsa-miR-3929, hsa-miR-3941, hsa-miR-3943, hsa-miR-3944-5p, hsa-miR-3974, hsa-miR-3975, hsa-miR-3978, hsa-miR-409-3p, hsa-miR-410-3p, hsa-miR-421, hsa-miR-423-5p, hsa-miR-424-5p, hsa-miR-4254, hsa-miR-4256, hsa-miR-4282, hsa-miR-4286, hsa-miR-4292, hsa-miR-4310, hsa-miR-4311,
hsa-miR-432-5p, hsa-miR-4421, hsa-miR-4423-5p, hsa-miR-4430, hsa-miR-4432, hsa-miR-4433a-3p, hsa-miR-4433a-5p, hsa-miR-4436b-3p, hsa-miR-4444, hsa-miR-4450, hsa-miR-4457, hsa-miR-4462, hsa-miR-4470, hsa-miR-4478, hsa-miR-449b-3p, hsa-miR-450a-1-3p, hsa-miR-4510, hsa-miR-451b, hsa-miR-4524b-3p, hsa-miR-4539, hsa-miR-455-3p, hsa-miR-4632-3p, hsa-miR-4632-5p, hsa-miR-4649-3p, hsa-miR-4652-3p,
hsa-miR-4667-5p, hsa-miR-4684-5p, hsa-miR-4691-5p, hsa-miR-4693-3p, hsa-miR-4696, hsa-miR-4700-5p, hsa-miR-4712-5p, hsa-miR-4720-5p, hsa-miR-4723-5p, hsa-miR-4728-5p, hsa-miR-4731-5p, hsa-miR-4735-3p, hsa-miR-4744, hsa-miR-4745-3p, hsa-miR-4750-3p, hsa-miR-4753-3p, hsa-miR-4766-5p, hsa-miR-4768-3p, hsa-miR-4775, hsa-miR-4779, hsa-miR-4786-3p, hsa-miR-4793-5p, hsa-miR-4799-3p, hsa-miR-484, hsa-miR-485-5p,
hsa-miR-495-3p, hsa-miR-497-5p, hsa-miR-5011-5p, hsa-miR-504-3p, hsa-miR-505-3p, hsa-miR-505-5p, hsa-miR-5090, hsa-miR-513b-5p, hsa-miR-5192, hsa-miR-5196-3p, hsa-miR-5197-3p, hsa-miR-5197-5p, hsa-miR-524-3p, hsa-miR-525-3p, hsa-miR-541-5p, hsa-miR-545-3p, hsa-miR-548aa, hsa-miR-548ae-3p, hsa-miR-548ah-3p, hsa-miR-548aj-3p, hsa-miR-548aj-5p, hsa-miR-548am-3p, hsa-miR-548ap-3p, hsa-miR-548aq-3p, hsa-miR-548as-3p,
hsa-miR-548at-3p, hsa-miR-548av-5p, hsa-miR-548aw, hsa-miR-548ay-3p, hsa-miR-548c-3p, hsa-miR-548f-5p, hsa-miR-548g-5p, hsa-miR-548j-3p, hsa-miR-548k, hsa-miR-548n, hsa-miR-548t-3p, hsa-miR-548x-3p, hsa-miR-548x-5p, hsa-miR-5582-3p, hsa-miR-5588-5p, hsa-miR-5589-5p, hsa-miR-5590-3p, hsa-miR-5688, hsa-miR-5692b, hsa-miR-5692c, hsa-miR-5698, hsa-miR-5699-3p, hsa-miR-583, hsa-miR-591, hsa-miR-593-3p,
hsa-miR-602, hsa-miR-603, hsa-miR-6077, hsa-miR-6081, hsa-miR-6083, hsa-miR-6124, hsa-miR-6127, hsa-miR-6128, hsa-miR-6129, hsa-miR-613, hsa-miR-6130, hsa-miR-6133, hsa-miR-615-3p, hsa-miR-616-5p, hsa-miR-624-3p, hsa-miR-626, hsa-miR-6501-3p, hsa-miR-6501-5p, hsa-miR-6504-3p, hsa-miR-6511a-5p, hsa-miR-6511b-5p, hsa-miR-6513-5p, hsa-miR-663a, hsa-miR-665, hsa-miR-6721-5p,
hsa-miR-6731-5p, hsa-miR-6732-3p, hsa-miR-6733-5p, hsa-miR-6734-3p, hsa-miR-6735-5p, hsa-miR-6739-5p, hsa-miR-6753-5p, hsa-miR-6760-5p, hsa-miR-6763-5p, hsa-miR-6765-5p, hsa-miR-6775-5p, hsa-miR-6779-5p, hsa-miR-6780a-5p, hsa-miR-6783-5p, hsa-miR-6785-5p, hsa-miR-6787-5p, hsa-miR-6788-5p, hsa-miR-6791-5p, hsa-miR-6792-3p, hsa-miR-6797-5p, hsa-miR-6799-5p, hsa-miR-6811-5p, hsa-miR-6818-3p, hsa-miR-6818-5p, hsa-miR-6825-5p,
hsa-miR-6826-3p, hsa-miR-6827-3p, hsa-miR-6838-5p, hsa-miR-6852-5p, hsa-miR-6857-5p, hsa-miR-6868-3p, hsa-miR-6868-5p, hsa-miR-6870-5p, hsa-miR-6873-3p, hsa-miR-6874-5p, hsa-miR-6876-3p, hsa-miR-6878-5p, hsa-miR-6879-5p, hsa-miR-6883-5p, hsa-miR-6884-5p, hsa-miR-6895-3p, hsa-miR-7-1-3p, hsa-miR-7-2-3p, hsa-miR-7-5p, hsa-miR-7106-5p, hsa-miR-7110-3p, hsa-miR-7111-5p, hsa-miR-7112-5p, hsa-miR-7157-5p, hsa-miR-7158-3p,
hsa-miR-7159-5p, hsa-miR-7160-5p, hsa-miR-744-3p, hsa-miR-744-5p, hsa-miR-765, hsa-miR-770-5p, hsa-miR-7843-5p, hsa-miR-8054, hsa-miR-8085, hsa-miR-8089, hsa-miR-8485, hsa-miR-887-5p, hsa-miR-890, hsa-miR-92a-3p, hsa-miR-92b-3p, hsa-miR-93-3p, hsa-miR-936, hsa-miR-939-5p, hsa-miR-9500
